# nuclear microtubule

Organism: Arabidopsis thaliana
Source: Gene Ontology annotations
Aspect: cellular component
Evidence codes: IBA biological aspect of ancestor; IDA direct assay

Any microtubule in the nucleus of a cell.

Genes annotated directly (3):
- AT4G11990 (Cell cycle regulated microtubule associated protein): located in, IDA PMID:31097675
- AT4G22860 (Cell cycle regulated microtubule associated protein): located in, IDA PMID:31097675
- EDE1 (ENDOSPERM DEFECTIVE protein (DUF566)): is active in, IBA | located in, IDA PMID:19151224

Genes annotated directly: is active in, IBA (9):
AT2G20616 QWRF2 QWRF3 QWRF4 QWRF6 QWRF7 QWRF8 QWRF9 SCO3

Identifier: GO:0005880
Parent terms: is a microtubule; part of nucleus
